Organism: Homo sapiens
Source: miEAA, NPInter mature

microRNAs (5):
- hsa-miR-410-3p
- hsa-miR-340-5p
- hsa-miR-758-3p
- hsa-miR-490-3p
- hsa-miR-154-3p

microRNA set: HPRTP3
